lamellipodium assembly
Homo sapiens, Harmonizome dataset GO Biological Process Annotations 2015

Formation of a lamellipodium, a thin sheetlike extension of the surface of a migrating cell. (Gene Ontology, GO_0030032)

Link: http://amigo.geneontology.org/amigo/term/GO:0030032
Set type: biological process

Genes (32):
- ARHGEF6 (Rac/Cdc42 guanine nucleotide exchange factor 6)
- SPATA13 (spermatogenesis associated 13)
- PARVB (parvin beta)
- CCDC88A (coiled-coil and HOOK domain protein 88A)
- NUP85 (nucleoporin 85)
- NCKAP1 (NCK associated protein 1)
- NCK1 (NCK adaptor protein 1)
- SRGAP2 (SLIT-ROBO Rho GTPase activating protein 2)
- WASF2 (WASP family member 2)
- WASF3 (WASP family member 3)
- FGD4 (FYVE, RhoGEF and PH domain containing 4)
- ABLIM1 (actin binding LIM protein 1)
- AJUBA (ajuba LIM protein)
- RAC1 (Rac family small GTPase 1)
- VAV2 (vav guanine nucleotide exchange factor 2)
- CARMIL1 (capping protein regulator and myosin 1 linker 1)
- CYFIP1 (cytoplasmic FMR1 interacting protein 1)
- CDH13 (cadherin 13)
- PTPRO (protein tyrosine phosphatase receptor type O)
- WHAMM (WASP homolog associated with actin, golgi membranes and microtubules)
- KIT (KIT proto-oncogene, receptor tyrosine kinase)
- ARHGEF7 (Rho guanine nucleotide exchange factor 7)
- RHOD (ras homolog family member D)
- S1PR1 (sphingosine-1-phosphate receptor 1)
- GOLPH3 (golgi phosphoprotein 3)
- ABLIM3 (actin binding LIM protein family member 3)
- ARFIP2 (ARF interacting protein 2)
- NCK2 (NCK adaptor protein 2)
- SH2B1 (SH2B adaptor protein 1)
- PXN (paxillin)
- VCL (vinculin)
- VAV3 (vav guanine nucleotide exchange factor 3)
